Organism: Mus musculus
Source: miEAA, miRBase Seed family mature

microRNAs (1):
- mmu-miR-7682-5p

microRNA set: GGCACGA
